Set: establishment of spindle localization (GO:0051293)
Species: Drosophila melanogaster
Database: FlyEnrichr library GO Biological Process 2018
Set type: genes annotated to a Gene Ontology biological process

Genes (14):
aurA, baz, chb, Dhc64C, dlg1, Eb1, Galphai, insc, jar, Khc-73, l(2)gl, Mink, pins, ric8a
